# regulation of cell size (GO:0008361)

Organism: Caenorhabditis elegans
Source: WormEnrichr library GO Biological Process AutoRIF Predicted zscore
Set type: genes predicted for the term from their co-expression with genes already linked to it

Genes (200):
acly-2, acs-13, apx-1, arid-1, athp-1, attf-3, atx-2, B0511.12, bath-40, bltp-2, bris-1, C01F1.6, C06A1.4, C10G11.6, C14B1.7, C27D9.1, C32D5.10, cbd-1, cdc-48.1, ced-3, cept-2, cey-2, cgh-1, chc-1, chs-1,
cip-2A, clk-2, cmtr-1, cnk-1, cpb-3, cpg-1, cpg-2, csk-1, cul-3, cye-1, cyld-1, D1044.6, dagl-2, dgk-4, dhhc-8, dna-2, dock-11, dog-1, ect-2, efa-6, egg-1, egg-2, egg-6, egl-27, elli-1,
F13B12.6, F20G4.2, F26F2.7, F31F6.1, F41H10.3, F45F2.10, F54E12.2, F56C9.10, fcho-1, fzr-1, gap-3, gex-3, gfat-1, gfat-2, gla-3, gld-1, gld-4, glp-1, gls-1, gsox-1, gtbp-1, H05L14.2, hcp-1, him-1, hpo-11,
hpo-40, hrde-1, hrpu-1, ing-3, inpp-4B, K11H3.4, K12D12.5, kin-4, larp-1, larp-5, lat-1, let-526, let-711, lin-23, lin-36, lin-41, M01B12.4, M03C11.3, M04F3.5, M106.2, maco-1, maph-1.2, mask-1, max-2, mbk-2,
mel-11, mel-28, memi-3, mex-1, mex-5, mrck-1, mrp-4, mrp-7, mtm-10, nefr-1, nhl-2, nmy-2, nos-3, npp-14, npp-7, npp-9, num-1, par-3, par-4, parp-1, pdzd-8, perm-1, pipp-4P, pis-1, plk-3,
pod-1, ppm-1.D, pqn-20, pqn-59, pqn-87, ptc-1, puf-10, puf-11, puf-3, puf-5, pup-2, pygl-1, R10E4.11, rbm-26, rga-3, rga-4, rict-1, rin-1, rme-2, rnp-8, rpn-1, rskn-1, scc-3, sec-16A.1, sel-5,
sep-1, slmp-1, smc-4, smc-6, snf-6, snrp-200, spe-39, spk-1, sqv-5, sumv-1, sup-17, T11G6.5, T19B4.5, T24D1.3, taf-6.2, tbc-20, tsct-2, ubxn-3, unc-40, unc-71, usp-48, vab-1, vbh-1, vps-35, W04A8.6,
wago-1, wago-4, wdr-20, wdr-5.3, wee-1.3, wnk-1, wve-1, xpc-1, Y41D4B.4, Y48G1C.8, Y50D4C.5, Y50D7A.8, Y53F4B.9, Y54G11A.1, Y55B1AR.2, Y56A3A.16, Y57A10A.31, Y59A8B.21, Y65A5A.2, Y73B3A.1, ZK688.5, ZK809.5, ztf-20, zyg-8, zyg-9
